# retinol biosynthesis

Organism: Homo sapiens
Source: Biocyc, Enrichment Map gene sets

Genes (19):
BCO1, CES1, CES2, CES4A, CES5A, DHRS3, DHRS4, DHRS9, LIPC, LRAT, PNLIP, RBP1, RBP2, RBP4, RBP5, RDH10, RDH11, RDH12, RDH8

Identifier: PWY-6857
